Zfp866
Mus musculus, miEAA, miRTarBase mature

microRNAs (18):
- mmu-miR-105
- mmu-miR-1190
- mmu-miR-150-5p
- mmu-miR-290a-5p
- mmu-miR-291a-3p
- mmu-miR-291a-5p
- mmu-miR-291b-5p
- mmu-miR-292a-5p
- mmu-miR-294-3p
- mmu-miR-295-3p
- mmu-miR-302a-3p
- mmu-miR-302b-3p
- mmu-miR-302d-3p
- mmu-miR-3110-5p
- mmu-miR-421-3p
- mmu-miR-425-5p
- mmu-miR-5125
- mmu-miR-5127
